Phenotype: Anterior wedging of L2
Species: Homo sapiens
Database: Human Phenotype Ontology gene annotations
Description: An abnormality of the shape of the lumbar vertebra L2 such that it is wedge-shaped (narrow towards the front).
Identifier: HP:0011941
Parent terms: is a Vertebral wedging

Genes with this phenotype in their diseases (1):
- ARSB (arylsulfatase B): mucopolysaccharidosis type 6 (OMIM:253200)
